cellular respiration
Dictyostelium discoideum, Gene Ontology annotations

The enzymatic release of energy from inorganic and organic compounds (especially carbohydrates and fats) which either requires oxygen (aerobic respiration) or does not (anaerobic respiration).

Identifier: GO:0045333
Synonyms: oxidative metabolic process; oxidative metabolism
Parent terms: is a energy derivation by oxidation of organic compounds
Child terms with annotated genes: aerobic respiration (76); respiratory electron transport chain (38)
Aspect: biological process
Evidence codes: IEA electronic annotation

Genes annotated directly (2):
- coq10-1 (hypothetical protein): involved in, IEA
- coq10-2 (hypothetical protein): involved in, IEA

Further genes annotated to more specific terms (83):
- aco2 (aconitase, mitochondrial)
- aifB (hypothetical protein)
- aifC (hypothetical protein)
- aifD (hypothetical protein)
- atp5b (ATP synthase beta chain, mitochondrial)
- atp5e (ATP synthase epsilon chain, mitochondrial)
- atp5O (mitochondrial F1 complex ATP synthase, O subunit)
- coq5 (ubiE/COQ5 methyltransferase family protein)
- cox1/2
- cox11 (cytochrome c oxidase assembly protein)
- cox3
- cshA (citrate synthase)
- cxeA (cytochrome c oxidase subunit V)
- cxfA (cytochrome c oxidase subunit VI)
- cxgE (cytochrome c oxidase subunit VIIe)
- cxgS (cytochrome oxidase subunit VIIs)
- cyc1 (cytochrome c1)
- cytB
- cytC (cytochrome c)
- DDB_G0267552 (hypothetical protein)
- DDB_G0275311 (citrate synthase, mitochondrial)
- DDB_G0280831 (phosphoglycerate mutase domain-containing protein)
- DDB_G0281523 (hypothetical protein)
- DDB_G0283669 (ubiquinol-cytochrome-c reductase subunit)
- DDB_G0284693 (hypothetical protein)
- DDB_G0284799 (CHCH domain-containing protein)
- DDB_G0285021 (hypothetical protein)
- DDB_G0287281 (citrate synthase)
- DDB_G0287723 (hypothetical protein)
- DDB_G0293946 (DUF339 family protein)
- dgk (deoxyguanosine kinase)
- enoA (2-phospho-D-glycerate hydrolase)
- enoB (2-phospho-D-glycerate hydrolase)
- etfdh (electron transfer flavoprotein-ubiquinone oxidoreductase)
- fba (fructose 1,6-bisphosphate aldolase)
- fumH (fumarate hydratase)
- glk (hypothetical protein)
- gltA (citrate synthase)
- gpdA (NAD+-dependent glyceraldehyde phosphate dehydrogenase)
- gpi (glucose-6-phosphate isomerase)
- gpmA (phosphoglycerate mutase)
- idhA (isocitrate dehydrogenase (NAD+))
- idhB (isocitrate dehydrogenase (NAD+))
- idhC (isocitrate dehydrogenase (NADP+))
- idhM (isocitrate dehydrogenase (NADP+))
- mdhA (malate dehydrogenase)
- mdhB (malate dehydrogenase)
- mdhC (malate dehydrogenase)
- nad1
- nad11
- nad2
- nad4
- nad4L
- nad5
- nad7
- ndufa5 (NADH dehydrogenase)
- ndufs4 (ETC complex I subunit conserved family protein)
- ndufs7 (NADH dehydrogenase Fe-S protein 7)
- ndufs8 (NADH dehydrogenase Fe-S protein 8)
- ndufv1 (NADH dehydrogenase ubiquinone flavoprotein 1)
- ndufv2 (NADH dehydrogenase)
- odhB (2-oxoglutarate dehydrogenase E2 component)
- ogdh (2-oxoglutarate dehydrogenase, E1 subunit)
- pdhA (pyruvate dehydrogenase E1 alpha subunit)
- pdhB (pyruvate dehydrogenase E1 beta subunit)
- pdhC (dihydrolipoamide acetyltransferase)
- pdhX (E3-binding protein)
- pfkA (hypothetical protein)
- pgkA (calmodulin-binding protein)
- pyk (phosphoenolpyruvate kinase)
- roco4 (ROCO family protein kinase)
- scsA (GTP-specific succinyl-CoA synthetase alpha subunit)
- scsB (GTP-specific succinyl-CoA synthetase beta subunit)
- scsC (ATP-specific succinyl-CoA synthetase beta subunit)
- sdhA (complex II, flavoprotein subunit)
- sdhB (complex II, iron-sulfur protein subunit)
- sdhC (complex II, cytochrome b560 subunit)
- sdhD (complex II, cytochrome b small subunit)
- tpiA (triose phosphate isomerase)
- ucr (Rieske iron-sulfur protein)
- uqcrb (cytochrome bd ubiquinol oxidase, 14 kDa subunit)
- uqcrh (ubiquinol-cytochrome-c reductase hinge protein)
- uqcrq (cytochrome b-c1 complex subunit 8)
